GO term: cardiac neural crest cell differentiation involved in heart development
Species: Mus musculus
Database: Gene Ontology annotations
Description: The process in which a relatively unspecialized cell acquires specialized features of a cardiac neural crest cell that will migrate to the heart and contribute to its development. Cardiac neural crest cells are specialized cells that migrate toward the heart from the third, fourth and sixth pharyngeal arches.
Identifier: GO:0061307
Parent terms: is a neural crest cell differentiation; is a cardiocyte differentiation
Child terms with annotated genes: cardiac neural crest cell development involved in heart development (14)
Aspect: biological process
Evidence codes: IMP mutant phenotype

Genes annotated directly (1):
- Ankrd11 (ankyrin repeat domain 11): acts upstream of or within, IMP PMID:38951500

Further genes annotated to more specific terms (14):
Mapk3, Mir452, Folr1, Jag1, Hes1, Dicer1, Ednra, Pitx2, Cdc42, Cited2, Twist1, Edn1, Mapk1, Hand2
